# Nkx2-1

Organism: Mus musculus (genes given as human orthologs)
Source: Harmonizome dataset JASPAR Predicted Mouse Transcription Factor Targets 2025
Set type: transcription factor
Association: target gene-transcription factor associations predicted using known transcription factor binding site motifs
Measurement: association by computational motif search

NK2 homeobox 1. This gene encodes a protein initially identified as a thyroid-specific transcription factor. The encoded protein binds to the thyroglobulin promoter and regulates the expression of thyroid-specific genes but has also been shown to regulate the expression of genes involved in morphogenesis. Mutations and deletions in this gene are associated with benign hereditary chorea, choreoathetosis, congenital hypothyroidism, and neonatal respiratory distress, and may be associated with thyroid cancer. Multiple transcript variants encoding different isoforms have been found for this gene. This gene shares the symbol/alias 'TTF1' with another gene, transcription termination factor 1, which plays a role in ribosomal gene transcription. [provided by RefSeq, Feb 2014] (NCBI Entrez Gene Database, 7080)

Genes (2166):
PRAMEF7, SYCP3, VN1R5, SPIN2B, PRL, OR5P2, KLK1, DEFA6, CLDN34, OR4C15, FAM9B, ALYREF, CWC22, FBXW12, MRGPRX1, KRTAP4-5, SSX4B, OR8K3, RNASE3, SPOP, ZNF34, OR8G5, CSTA, OR2AG2, IFNA7,
SERPINB9, OR2AJ1, H2AL3, MAGEA10, DYNLT2, KLRC1, ZNF429, SERPINB3, OR5B3, KRTAP13-3, ERMARD, H2BC13, ZNF747, OR10A3, TAS2R14, ZNF845, PCDHB5, KRTAP4-3, ADAM20, HSD3B1, LILRB5, OR2T5, RDH16, OR4A16, SLCO1A2,
CYP3A5, OR5H15, OR4B1, REG1B, PCDHA4, BCL2A1, MSANTD5, NLRP4, CLEC2D, RBMY1D, SULT2A1, OR5AN1, OAS1, CES2, APOL3, CD300LF, AADACL4, OR7E24, OR14A2, PCNX4, OR2Y1, OR2AK2, PPP1R2B, SEMG2, POTEA,
PRSS2, SLC22A9, ORM2, ACOT1, ADGRD1, SPATA17, TCL1B, OR2AP1, FASN, H2BC4, SERPINB6, PTPRU, OR4X2, KLRB1, SIRPB1, CXCL3, SPAM1, CMC4, KRTAP10-11, OR10G3, ANG, OR7G1, GBP6, SYSRN, PMPCB,
ZNF780A, TADA1, OR7A17, RAET1E, CYP4F8, CES3, TRIM5, CTAG1B, SERPINA3, MAGEL2, MTPAP, EIF1AY, SPATA31F1, MFSD1, ZNF561, NAT8, OR10AG1, ALPK2, DEFB107A, SELENBP1, SERHL2, CD209, GZMB, OR14C36, CES1,
SGCB, TTF2, SLC25A2, OR8H3, SP8, OR4K15, DTD2, SERPINE2, WASF2, OR11H6, DEFB132, PRIMA1, USP32, PTPMT1, SPPL2A, TRIM6-TRIM34, ALOXE3, ACP3, SCO2, ACOT9, S100A9, TMEM220, AGTR1, GBP4, UGT3A2,
CHCHD10, CALML5, DNAH7, RORA, SLC25A23, SLC22A13, KISS1, HAVCR1, OR2H1, KRT6C, SLC38A1, OBP2B, APOBEC3H, OR52R1, ACD, CNRIP1, RNF14, BPIFB4, OR4E1, ZNF233, ZNF724, BRMS1L, IFIT3, MAGEB6, AKAP6,
SERPINA1, LOC107987479, CLDN17, NNT, LOC112694756, POU2AF2, IRGM, CRISP3, LRRC15, TAS2R7, ALDH8A1, CDH17, TAS2R46, CLEC2L, OR6S1, GARIN2, TSPAN10, OR52N2, AURKAIP1, ARHGAP15, LRRTM4, BACC1, BHMT, RAB43, SFTPA2,
TAC4, DHX8, GSDMD, OLA1, PIP5K1A, OR4C46, S100A6, DPP10, KIAA0319, NAGK, HKDC1, KPNA7, ARPC1A, DDX19A, ZDHHC1, RSPH3, DMTF1, SOAT1, CCDC186, OR5AC2, ZNF665, TAS2R10, PZP, AOC1, OR5D18,
APOD, TP53TG5, SLC25A44, P2RY14, GPS2, CFAP91, RRAGB, KIF20B, LAMB1, TGM4, BECN1, NUBP2, PPIP5K1, EIF3K, MAP4K1, SPAG6, CSF2RB, CDK19, RETNLB, MSTN, ZNF385B, MS4A6A, HIP1, EXOSC1, THUMPD1,
PHF11, VN1R4, OR10AD1, ATG10, MOCOS, ZNF212, KCTD18, ZMIZ1, OR10D3, ABCB1, SPINT4, ELOF1, AHCY, OR2W1, NPY4R2, RARG, GARIN1A, ISM1, NUP210L, PLSCR5, FBXO4, PCDH12, CYP4F12, UXT, NUSAP1,
LOC105378220, CCDC73, SLC25A19, SRFBP1, CRKL, DHX40, SLAMF1, ECD, FAM149B1, DRC3, TCEAL6, DVL2, CLEC10A, TTC16, PTRH1, TOM1L2, CYP4F2, IGF2R, OR51V1, DUSP29, OR5B12, PMEL, NAA40, ECI2, RNASE4,
JAM2, TEX10, GPATCH2, MCM7, FGF19, DEGS1, RD3L, AAAS, CLRN3, DDX59-AS1, OCIAD2, H2AB2, DSG1, ARHGEF2, SPHK1, ANXA7, PMP22, AP1M2, TSTD1, TEX19, CYP2J2, FOSL1, PEPD, ANO1, FKTN,
C4A, SLC14A1, RAC2, WSCD2, HBA2, LY6S, OR4F6, SFT2D1, BPHL, TBC1D2B, IL33R, UTP23, OR4C16, KCTD15, SLITRK4, TNFAIP3, NRAS, CHCHD4, TMEM43, GSKIP, PDZRN3, CAPZA3, ZFAND4, ESR2, CSNK1G3,
SPINK7, TMEM271, ZNF879, ACTR5, SLCO1B1, B3GNT5, WDCP, OR5K3, GBE1, TAS2R13, SLC60A2, RPN1, FLVCR1, RPL36AL, RLIG1, OR5M3, METRNL, EXOSC10, STYX, DKK4, BORA, MZT1, DUSP16, LGALS12, FGR,
KPLCE, CLUH, CSF2, PRRX2, FLRT2, DUSP2, RNF213, ZNF512, NANOS3, ANKRD39, TSPAN17, OR4A47, SLCO6A1, JMJD4, F13B, STX7, KLK4, LRCOL1, CCR9, AIF1L, OR2B6, ODF2L, ARMC5, TBC1D2, RMC1,
KNG1, FGD3, KLHL11, WNT8B, FOXL2, DKC1, CFH, SLC29A4, CYP1A2, FCN1, LCK, OR6B3, ASDURF, PRRX1, ZBTB32, TNFRSF10D, ATP5MGL, LAPTM4A, PCDHGA8, COPS3, CCDC28B, AP2A1, UBASH3A, SERPINB10, KCNK13,
CTSB, GALP, IL11RA, RTKN2, SNX4, CAVIN2, CCDC14, BTG4, LRR1, ARL14, CDK6, GCAT, OR9I1, JPT2, EPSTI1, CDH9, QRFPR, IRF6, FAM111A, IL18, CDC14A, FGFR1OP2, MUC15, CPEB2, LIN52,
PSMD1, MGAT4C, ISY1-RAB43, FANCL, TMX3, ATF7, TBR1, H3C7, B2M, OR11H4, COPRS, PPEF1, PRMT3, PCDHB15, SLC26A6, CSTB, OR4C11, CLDN3, RPL37A, GDPD2, NRDE2, LRTM1, GLMN, PCED1A, TSSK6,
BMX, A3GALT2, ADM, YJEFN3, FRMPD3, KCNRG, FBLN5, CLDN10, CCDC184, WFDC9, UBE2D3, GALNTL6, B3GAT3, RAD9A, MS4A1, NXF2, CXCL10, SNRPB2, CCDC167, CYP2U1, VIPR2, ASB11, GP1BA, NLRC5, TMEM107,
IL17F, DGCR8, EPB41L3, INTU, UBAP1L, FAXDC2, SERPINA9, MPV17, PITRM1, SELENOP, MARCHF8, ACSS2, LPGAT1, KRTAP11-1, ARF5, ZNF570, CETN3, CAMK4, OR4N5, PARD6A, AHCYL2, SPECC1, GNG5B, PEF1, STK32C,
ITPRID2, ENTREP1, ZSCAN18, PRKD2, SYT6, TEF, DPEP2NB, MSGN1, NT5C3A, OR2K2, ADAD2, SCD, TRIM38, TMEM44, ELOC, CAPN3, NCAPH, VPS26C, OR8D1, CBFA2T2, EPHX3, SOX17, PHC2, OR1A2, OR5W2,
PRKCSH, ZNF483, MLPH, BDH2, TRARG1, PBXIP1, FAM227A, SMUG1, LINGO4, LRIF1, UNC93B1, STRBP, SLC67A2, FDCSP, RNF125, STRN4, STX18, GDNF, TMEM255B, ILF3, LAMP1, ARHGAP12, OIP5, UGGT1, GK2,
ZSCAN22, KCNIP3, CCDC86, HYAL4, CTXN3, PCSK9, DENND10, RCAN1, P2RX1, ARPC1B, ANKRD42-DT, KRT12, ZMAT2, ISCA1, NFKB2, RPLP1, PKMYT1, ST3GAL4, CLEC4C, GJD2, SENP8, VPS35L, HPGDS, M1AP, CALCOCO2,
TBC1D14, OR1N1, BRCC3, OR5D3, BAIAP2L1, LRIG1, MYOF, TOX4, KRTAP27-1, REEP1, TRIM69, GSK3B, BHMT2, PTCD1, CPSF4, OSBPL2, DDX5, CEP95, PTCRA, ORC5, TAF13, DNAH3, GJB1, SLC6A20, FILIP1L,
DGCR2, CENPW, BTC, H2AC1, ZMYM6, HNRNPH2, TGOLN2, UBAP2L, RPL29, OR10H2, GOLT1A, GLYR1, UBN1, RBM8A, MRPL30, H3C13, ACOX1, TMEM53, ZDHHC16, SYT13, GNS, S100A11, MICALL2, PRR23B, MTHFR,
RIMOC1, GPNMB, NUP50, RAB3B, MAPRE2, IMP4, VMA22, HACE1, OR5K4, HOOK2, REV1, EFCAB12, ADAM12, KLK10, TNFRSF12A, TEDDM1, CABCOCO1, TNFRSF13C, TMEM167A, SVEP1, PI4KB, OR5M9, TINAGL1, ZNF892, BLTP3B,
SLC10A3, CCDC97, TGIF2LY, PKN2, CMSS1, POLR2L, TSPAN4, TMEM131, MYL10, PASD1, RIOK2, GPR83, SMDT1, NAGA, PHETA2, NAA15, NPAS1, VAC14, RAB42, KRTAP5-2, BPIFB1, ABCA4, DPEP2, GADD45GIP1, TM4SF1,
LHFPL7, HSD17B4, ACTL10, RTTN, THOC5, TMEM61, MORN3, API5, PABPC1L2B, MMP11, SNX8, DMD, SLC37A4, TOP1MT, TMT1A, LYPD6B, DR1, TMEM116, LEPROT, COQ7, KCNMB3, BHLHA15, KRT5, ALDH1L1, PAPPA2,
FZR1, UGT1A7, SLC49A3, DMRTB1, ASB6, MAPKAPK3, BGLAP, SLC7A3, NADK, GLB1L3, EXTL1, GAL3ST3, CTNS, SDSL, SHPK, CLTA, ADAMTS14, UBL4A, EMD, PPIH, NLRX1, PLA2G2F, RNASET2, NOL6, HGFAC,
NPL, HTR3B, EIF3J, LIN9, UBE2E3, INIP, EPS8L3, CLN8, COMMD7, FPR2, SPDYE21, IL36B, NUDT19, ZC3H14, SLC9B2, CCR2, CRPPA, MID1IP1, PDCD6, RASA4B, H2AC4, USP2, ST6GAL2, JRK, CDH19,
MZT2B, CCR6, BNIPL, CKS1B, ZNRF1, TRIM55, FRAT1, OR8A1, ATP6V1D, DORIP1, HMCES, RAP1GAP2, LAP3, OR6C1, CALHM5, OR13G1, MAT2A, CD80, TMED6, NDC1, H4C15, CRISP2, NR0B2, RNASEH2B, SCOC,
BRSK1, EXOC3L1, DNAJB12, LUZP2, OR4K5, RNPEPL1, GGA2, CYTH3, CNTLN, GIPC1, OR5AU1, CABP2, SPINK9, DCTD, CBX6, PSMC2, RCHY1, DNAJC2, STAC3, PARL, FN1, CCDC91, EGF, ACSL6, SERINC2,
XRN2, HTRA1, PIAS2, HACD3, ATG2B, SHB, WDR11, SLC6A19, GPR87, DNAAF11, LPAR3, PPP1R11, ACR, OR2T8, NECAP1, ELAVL2, FARSA, ADAR, GJC3, EPHA3, OOSP1, PLBD1, TSPAN31, PRKG2, ALDH6A1,
EN2, MTMR12, KRT85, TBCE, CPEB3, GLIPR1L1, SORBS2, PLA2G5, MRPL52, TUBGCP6, KLK13, GPER1, IL5, GABRQ, PIM2, HAND2, SEMA4B, DLEU7, MTFR1, SPON2, POLA1, FGFRL1, TRMT11, PPP2R2B, TLR7,
COQ8A, MPP3, MYH10, PHACTR3, SPATA19, CRISPLD2, RPLP2, SCML4, HOXD12, ANKRD29, EIF3I, ADTRP, TNK1, TMEM234, IL2RG, ABHD10, KRTCAP3, SUMF2, DCDC2, ATP6V1G3, ANO2, B3GAT2, BPIFB2, PTPDC1, ASXL2,
MUL1, SMARCA1, ARMCX3, MTM1, SPINDOC, KDM3B, CNTN1, SLC17A8, SSU72, SDR9C7, NUTM1, RNASE9, GSTM1, DPM2, CDK14, CORO1C, MAPKAP1, ALDH2, CACNA1C, GAB3, ADH7, OR1R1, MEIS1, SNCA, PKD2L2,
HLA-DMB, PLCZ1, SPAG17, ZNF250, SOCS5, IL17B, PHLDB2, XIRP2, COPS5, RHBDL2, RPH3AL, ALDH1L2, NUDT16, INSC, ASXL1, ADH1B, ZDHHC18, CXCR1, NPB, RNF144B, CCDC178, SNTN, ASPN, LSMEM2, CENPI,
ARHGAP32, FCER2, IRAK1BP1, APOF, CEACAM18, F9, PTPRB, TTR, MSRB3, MSH2, ATCAY, OR1S2, JMJD7, NLRP1, GGT5, PLEKHN1, RIMS3, ADGB, CBLN4, MAGOHB, GLS2, MEOX2, STMP1, PIR, CWH43,
SPTBN4, TRIML1, DISP1, OPN1MW3, PDE4D, OR10W1, LDHAL6B, JAKMIP2, EIF4EBP1, PRR5L, ARHGEF18, PTMA, DCN, IRGQ, ABHD8, TTC29, SCNN1A, SPATA6L, ACTR8, CCDC68, LRP1B, ZCCHC12, PPP1R14C, NANOG, CTNNA1,
MMRN1, GNMT, PWWP2A, CLDN14, ACOD1, SLC51B, EMC9, THRSP, RHBDD1, RBCK1, HHATL, USF1, CNTNAP2, ATP6AP1, VSNL1, ACAP1, ZC3H13, CSPG5, NHLH2, GLDC, VEPH1, RPSA, PEX11B, EFCAB13, CYP11A1,
GPD2, CETN1, METAP2, MYF5, DDX56, TRIM44, TMEM100, ZNF207, COX8C, NPY2R, MGARP, TMEM204, UBFD1, DAND5, ALLC, ZPLD1, HAS2, CCL8, EARS2, UNC119, CAPZA2, CRYBB2, MEP1B, TCEANC, CCDC54,
CA2, SAMD15, HDAC8, SYP, TRIM43B, OR51Q1, TXNDC11, TSBP1, PDCD4, ZNF606, PFKM, PPP1R3C, CIITA, MADD, ACBD7, OR51I2, RASA3, APEH, FBXO43, OXA1L, KLHL41, DKK2, OR10A2, RBM15, ARMH3,
DOCK1, THOC1, EEF1G, ATP6V1C1, RRAGD, RIC1, OSGEPL1, CARS2, HOOK3, SDHB, MSI1, OR8B12, OTP, AGMO, CAGE1, OR10Z1, RIOK1, CPB2, ICE2, SAMSN1, TMEM215, PIGH, TERF2, GIMAP8, OR4F17,
ZCCHC7, SLC9A7, SLC6A5, HSP90AA1, DAGLB, RAVER2, KIF2A, NDUFA13, ST8SIA6, COA4, PRCC, IFT70B, GLYATL3, SLC26A5, MTMR2, LRRC34, RAB24, XYLT2, RNASEK, WDR36, KMT5C, HDAC9, PRPF6, PRR15, NFE2,
SPPL2C, PSTK, PEX10, TRMT61A, MEGF11, MRPS16, EXOG, VRTN, OR51F1, UBAP1, LRRC41, UQCRH, OC90, COL17A1, OR8B3, NCAPG, TCAF2, RPF2, OR56B1, GDPD1, IKZF3, PAIP2, CDCA3, PHOSPHO2, USP5,
CFAP210, PRMT2, CD164, LAMTOR1, DHRS9, TPCN2, HM13, KDM5B, MS4A8, WDFY4, BIK, SPDYA, HR, SYK, PCMTD1, TBC1D9, ADORA3, TMIGD3, ABCA6, CALY, RBBP6, NYX, DACT1, PCDH10, ITGBL1,
MPP2, ORAI2, MRPL37, PIP4P1, CTSE, STX17, KCTD16, FGF13, ZMYND8, TRAPPC6B, AMMECR1L, ZFYVE1, DERL1, MOSPD2, HELT, MYOM1, CPA2, LHFPL3, CNTF, METTL22, FAM174A, PAIP1, RIBC1, EPGN, SMC1A,
MYLK4, NMUR2, RAG2, CERS3, NDUFA12, MPP7, DERA, RPL23, MAP3K20, GET3, MRGBP, EEF1B2, AIPL1, TGFBI, NDUFS1, NUP205, FAM184B, BTN3A1, ARHGAP9, CD83, PTPRT, PET117, DLC1, KAT14, CRTAC1,
TDRP, TMED8, SLC35B1, FARP1, CCL23, TRPA1, ANAPC1, TP53RK, MSL3, TAS2R1, RAB10, SDHAF4, P2RY6, OR2F2, PHAF1, KRT25, CLU, MRAP2, SST, TBCK, PRKAR1A, TGM3, AIMP1, DRC7, TCN2,
CLCN2, RRP1B, IRF7, POLR2H, SLC25A32, CCDC9, NDUFAB1, PGRMC2, DNAJC22, ST8SIA3, RASSF4, CBY1, ZDHHC7, IMPG2, ZNF444, SECISBP2, UBQLN3, PFKFB2, ENPP6, GGT7, ZG16B, FAM240B, TOMT, HEXA, SPSB3,
SMTNL1, CRACD, ESPNL, FBF1, ARL9, SIGIRR, SP9, TAS2R39, HCLS1, NBAS, TRAF4, MTMR10, MOB2, ETV3, TAF1A, PLPP2, SP140, PMAIP1, MATN2, PPP6R2, SLC23A3, IGSF10, TMBIM6, MCOLN3, HECTD3,
UNC50, COA5, MOCS2, CAMK2A, RCCD1, ATP5PD, COX6A1, UBQLNL, NR1I3, MAP6, IL18BP, ARSI, TMEM106B, NFE2L1, CCDC24, TBX1, PLEK, RIPPLY3, RBP3, PCDHGA3, TCHH, SULT1E1, TCTN2, PADI4, ATG12,
CMTM6, SACK1F, MOGAT2, RAB23, LITAF, PEX16, RPL36A, FRAS1, VWA5A, ZNF830, HSD11B1, PDZRN4, CCT6B, KCND2, RSPRY1, PSME3IP1, NAPEPLD, FAIM2, MMP12, KCNK18, WEE1, PWWP3A, ADISSP, GPKOW, TPSB2,
BPIFB6, RAD51AP1, HEPACAM, PIGV, PRKAG1, RBM48, RAB38, ATRIP, XTBD1, OR1N2, INSL5, ACO1, DCAF12, CD69, PANX3, UROC1, TCF20, ZAN, ZC4H2, RPAIN, NUP88, TCEAL1, SRSF5, EGLN3, XKR9,
ZBTB5, RSPH4A, RBM38, SLC35H1, MYO9A, LAMA2, EGFR, WDR82, EVI5, GJB6, FOXR1, SPNS1, FAM167B, PLA2G4C, OR1Q1, SELENOO, ZNF414, OTUB2, IL10RA, STAC, SLC35A3, KIR2DL4, FOXE1, AGPAT4, XDH,
SRARP, HSPB8, TSC22D3, GABRP, PEX11A, IKZF4, UBXN8, WDR93, TAF8, DDX39A, NRSN1, RBM19, MEFV, SSPN, NKX6-3, GPR61, CLDND1, SPTBN5, LALBA, INTS4, UMPS, MS4A4E, MCM3, PRDM2, STK4,
RNF43, SCIMP, MAPDA, BLM, LHX2, DCDC2B, SPICP3, MAL2, LRRC23, RNF19A, ECM1, SLC6A3, FAM220A, CALHM4, CATSPERH, SMIM10L3, TMEFF2, QDPR, EDIL3, CCDC74A, HAVCR2, PSMA6, POGZ, CNOT9, PLIN2,
CXCR3, ANKRD31, PGAP1, AMPH, LRP2, TIPE1, MC5R, STOX2, BCAS1, MBNL3, DNAJC4, RSL1D1, ERICH5, PUM2, EIF5B, TXNDC9, GNG7, TBX22, CHMP1B, HTR2B, POLE4, ZNF839, TM7SF3, GPR141, SLC38A10,
LETMD1, OPRM1, CEP112, DPEP3, FAM110C, OR1D2, SCN2A, RNF151, IAPP, RPS2, KIFBP, GEMIN7, GNB5, TPO, ALS2, RHPN2, RBBP8, RAG1, IFTAP, SCRN3, PNPLA8, CIRSR, FAM50B, CD38, TMEM177,
PCDHB14, TBPL2, NOTO, CNTN6, ACSM1, ANGPTL6, CORO1A, CABYR, SPMIP5, NUP98, PGAP2, UNKL, FOXRED1, TSPAN32, OSER1, EMC3, FANCD2, RBMS3, TSPAN3, SREK1IP1, CDC25C, REM1, KRT8, BRS3, LRIT2,
CRHBP, KRT7, CCDC33, KSR1, PRKAG2, COX7A2, FAM162B, VGLL3, TNR, USP37, TMPRSS4, PLEKHA8, LRATD2, ANKLE1, CACNG5, KDM4A, DNMT1, CCDC88B, SMOX, ANGEL1, DMAP1, RAB4B, ESM1, HAPLN4, ADAM15,
CDCA2, KCTD9, COPS8, LGALS3, CDK15, RAB17, ADD3, MRPL13, LLGL1, PTGES, FAM236B, PTRHD1, GBP2, SERPINE1, RAD51B, DHDDS, TMX1, RFC3, XPO4, MNDA, CD3E, CHAMP1, GRHL2, MSS51, CLRN2,
NRG4, TMED10, VPS26A, RPL35, CUTA, TMEM266, GARIN4, AADAC, QNG1, NR2C2, NANOS1, VSIG1, IFIT1B, TYMS, SGK3, TANGO6, GDI1, CNOT6L, RNF168, GUCA1B, RNF113A, ACTL6A, ITGA4, MYCBP2, DMWD,
NDUFB4, GTPBP3, DENND4A, GDE1, CCL7, NFATC1, LCP2, IDO1, KPNA6, KDM5D, MAP3K21, GRK1, OR8U1, ZSWIM1, COMMD8, KYAT3, P2RY10, KRT33A, FLRT1, UBE2G1, GUCY2C, UBE2T, HMGXB3, NOL10, BBOX1,
ICAM1, CCDC85B, MARCHF5, CC2D2B, SLC5A7, VSIR, SCLY, PCDHA10, NECAB1, DNAJC9, PCDHGA10, PGR, VPS33A, KIF14, FKBP6, NIF3L1, FJX1, NSMCE4A, OTOA, CIMAP2, PDHA2, TMEM138, SRP14, PON3, PAICS,
CYB561A3, COASY, UBE2Q1, OR5P3, PDE12, ACTA2, TMEM273, RPL14, ZBTB8B, RBP7, MFSD2B, GINS3, TMEM275, SHISAL2B, TMT1B, MAPK9, LYZL2, RASSF10, MEI4, TELO2, ZNF639, PFDN1, INO80D, TMC5, KBTBD4,
CPA4, PGM2, RPS6KA2, NDUFS3, DAZAP2, LCN6, PPM1B, RBM15B, CA1, TLR1, KHDC1L, GJA5, SLC17A3, MTUS1, RADIL, BCHE, CPT1B, PROC, MELK, PCDHB16, CALHM1, ATP6V0B, SCAPER, WASHC2C, PHLPP2,
LRRC8B, TMEM97, UTY, AEN, RNASE12, FHIP1B, MROH2A, RPL10L, SETSIP, TMEM79, CLEC1B, DCAF8L1, PPY, SEPSECS, AP1M1, MINAR1, PRNP, CNOT12, PPDPF, ATG4A, PEX19, YTHDC2, ACOT11, MORC2, SNX16,
AGTRAP, BTBD9, NCOA4, TMED2, ROBO2, GIGYF2, ZDBF2, VSX2, STAT6, TEN1, GABARAP, TMEM126A, ACE, PJVK, HOGA1, PMM2, TMEM186, C5, MTPN, BPIFA1, AHSP, TCF7, LNPK, CBR1, NME6,
IFFO2, NIFK, ETS2, PBX4, CYP2F1, KCNK2, LMNB2, RPRM, ARID4B, SLC4A9, CTSD, CHCHD6, IL6R, FAABTP, LY6D, RUFY1, KDF1, FGF14, PSMC3, GAPT, HCFC1R1, SLC38A7, DMRTA1, ALKBH7, TOMM6,
CLCN6, DPP7, EIF4G2, NR5A1, ASB16, NDUFC2, BEX4, CREB5, TREML1, SYNPO2, SAMD8, PAPSS2, ATF7IP, TDG, CNKSR3, SNX2, POLR2G, SCN11A, HINT1, CD5L, CATSPER1, FSHR, BPTF, TAF6L, GYPE,
CXCL17, OXSM, RUNX2, PDPK1, SMIM24, SHMT1, AMDHD2, KLK9, SLC43A2, ATF3, KRT20, POPDC3, HOXC10, UCHL3, CYP21A2, SUCLG1, BSPH1, EXT2, KRT15, BAZ1B, STPG1, ANXA3, DNHD1, CD164L2, GPR3,
LRPPRC, OR2I1, BDH1, RAD21L1, HNRNPF, SPHKAP, PSTPIP1, AVPR2, PAX5, PTPRC, KRTAP26-1, OR7G2, MORN2, TCF7L2, POLD4, RABL3, EMC4, SERPINE3, FYN, GTF2E1, SGO2, KRTAP4-1, TAGAP, BNIP1, TIPRL,
EFEMP1, COPZ2, CD1D, ARHGEF26, PLPBP, CARMIL2, PHB1, XRCC4, SBK2, VPS16, NSD3, APOBR, HS2ST1, SELENOF, DFFA, ANO10, B4GALNT3, RASL10B, SNRPC, CNGA4, USP1, BAG2, IFITM10, ABCA5, PARVA,
SLFN11, GAS2L2, OR11L1, SLC24A3, JKAMP, OR5T3, NRG2, LARP1, TRIT1, GPR143, HMGA1, RAP1GAP, UBXN1, PYCR3, PRPF18, WNT7B, DAPK3, SOWAHA, ABCG4, RALGDS, H2BC1, FSBP, RSRP1, PBK, ATP11C,
LY86, SPACA9, NKIRAS2, DSC3, PRDM8, MYZAP, CCER2, SDR39U1, SAR1A, AFF1, NR2C1, ACTG2, TM6SF1, UBP1, OR9G4, CACHD1, GLTPD2, ANK1, KCNE3, ENPEP, KDELR3, TMEM270, CD200R1, SLC16A13, SACK1G,
SNRPA, GDAP1L1, SLC2A9, CFAP92, SELPLG, HCRTR1, BCL3, DAPL1, UBIAD1, SLC22A5, NDRG3, SSC4D, UBA6, SRRM5, SULT4A1, FAM237B, CYP27A1, TXNL4A, JPH1, SMAD6, PPP4R3B, RTL5, UPP1, IGF1, S100A13,
CEACAM21, S100A1, SSTR5, DNASE1L3, HDHD5, TRPM1, ZC3HAV1, TRAPPC6A, GRIA3, LRRC39, BLOC1S3, DNASE2, WBP2, PLSCR1, ZP2, NCK1, PDE6D, TTC39C, LATS2, PHF20, GDF2, HCAR3, GREB1L, TSEN34, N4BP2,
CEP89, FAAP24, PSME2, RBM28, CMC1, ZC3H3, LAMP5, SLC43A1, PARP6, CHPF2, ZNF77, ERCC5, SFXN4, SSTR1, MGAM2, GPR33, TLX1, ADSS2, RSKR, XPO7, COL25A1, FBXL16, BSN, GUCY1A1, ADRM1,
APOC4, PDE4C, OR52A5, ENTHD1, NFAM1, KCNG2, FMR1NB, OR56A4, CNOT10, STAT2, ZXDC, RNF7, KIF13A, LY6G6F, ATP2C1, GABRB1, NXF1, PCDHB4, TARP, KASH5, KRT24, COX4I2, CATSPER4, GNPDA1, PTCH2,
CNN2, DEFB136, GPHA2, ITGB4, COQ5, EFCAB5, GRN, PLP2, ZNF282, ERCC4, SNTA1, COL8A1, SHANK2, RTEL1, EXOC5, CRAT, OST4, POGLUT1, CS, STAT4, TLCD3B, TRAPPC5, HUS1B, CHIA, OR8I2,
NR1H4, KCNJ2, ADHFE1, ANKRD13A, CFB, CT45A10, CMTM2, TMOD4, PAXX, ZMYND19, NLRP3, CD9, SLC15A4, CFDP1, WDR6, GMNN, SAMD4A, SLC6A11, URI1, WASL-DT, CHRNA10, SURF1, SURF2, CCDC39, TBX21,
SEC14L4, TRAF6, ABCA9, LRATD1, ZNF341, OCA2, DNPEP, XPC, NELL1, LSM3, ERP29, ELK4, LRRC52, FGF21, ENTREP3, TLK2, TSC22D2, PRODH2, TLR9, SMIM22, DSCAM, RNF44, DAO, CD79A, CENPF,
NMI, SPMIP10, FAM219A, DNAI1, PTPN11, HSD17B8, INTS1, TJP3, HYAL3, TMEM151A, LRRC8A, BGN, SLC35E4, POLR1D, PI4KA, CTSH, PNPLA6, SLC36A2, GJA4, AAGAB, FAM20A, TSSK2, FGF23, SLC4A11, METAP1,
CIBAR2, KRT10, TBC1D20, GPR153, RFX6, GPX1, INCA1, KIF1C, DEFB129, PARP14, TRPV5, NT5DC3, ARHGEF1, INS, TNFAIP2, FAM228A, OR4D6, DXO, PDZD2, TARM1, STAT1, WHR1, VSTM5, TBX2, DOCK2,
PTAFR, CBLN1, RIMS2, CLDN9, GKAP1, CD2AP, TKT, NRROS, CDKN2B, BBC3, GJA3, TBC1D10A, ELMOD1, TLDC2, IL22RA1, SATL1

Link: https://ncbi.nlm.nih.gov/gene/21869
